Organism: Mus musculus (genes given as human orthologs)
Source: Harmonizome dataset MPO Gene-Phenotype Associations
Set type: phenotype
Association: gene-phenotype associations from phenotyping studies of knockout mice
Measurement: association by various assays depending on phenotype

Genes (8):
KCNQ1, PAX2, LMX1A, VANGL2, LOC102723475, NR2F1, S1PR2, SOBP

Gene set: small scala media
reduced size of the spirally arranged membranous tube suspended within the cochlea, lying between and separating the scala vestibuli and scala tympani (Mammalian Phenotype Ontology, MP_0008308)
Link: http://www.informatics.jax.org/searches/Phat.cgi?id=MP:0008308
